# Pelvic bone exostoses

Organism: Homo sapiens
Source: Human Phenotype Ontology gene annotations

A benign growth the projects outward from the bone surface of the pelvis. Exostoses are capped by cartilage, and arise from a bone that develops from cartilage.

Genes with this phenotype in their diseases (3):
- EXT1 (exostosin glycosyltransferase 1): exostoses, multiple, type 1 (OMIM:133700)
- ATP7A (ATPase copper transporting alpha): occipital horn syndrome (OMIM:304150)
- EXT2 (exostosin glycosyltransferase 2): exostoses, multiple, type 2 (OMIM:133701)

Identifier: HP:0003276
Parent terms: is a Abnormal pelvis bone morphology; is a Exostoses
